Organism: Homo sapiens
Source: MSigDB 2026.2.Hs, GO biological process

Members (90):
- RPL18 (ribosomal protein L18)
- RPL13 (ribosomal protein L13)
- RPL27A (ribosomal protein L27a)
- RPL19 (ribosomal protein L19)
- ADAM9 (ADAM metallopeptidase domain 9)
- RPL36A (ribosomal protein L36a)
- DOCK5 (dedicator of cytokinesis 5)
- RPL18A (ribosomal protein L18a)
- RPLP2 (ribosomal protein lateral stalk subunit P2)
- RPL17 (ribosomal protein L17)
- CAMK1 (calcium/calmodulin dependent protein kinase I)
- RPL24 (ribosomal protein L24)
- RPL23A (ribosomal protein L23a)
- VASH2 (vasohibin 2)
- RPL9 (ribosomal protein L9)
- RPL27 (ribosomal protein L27)
- ADAMTS15 (ADAM metallopeptidase with thrombospondin type 1 motif 15)
- ADAM12 (ADAM metallopeptidase domain 12)
- DOCK2 (dedicator of cytokinesis 2)
- FER1L5 (fer-1 like family member 5)
- RPL23 (ribosomal protein L23)
- RIPOR2 (RHO family interacting cell polarization regulator 2)
- RPL32 (ribosomal protein L32)
- RPL35 (ribosomal protein L35)
- RPL41 (ribosomal protein L41)
- CD9 (CD9 molecule)
- CACNA1H (calcium voltage-gated channel subunit alpha1 H)
- DOCK1 (dedicator of cytokinesis 1)
- RAPGEF3 (Rap guanine nucleotide exchange factor 3)
- TYROBP (transmembrane immune signaling adaptor TYROBP)
- RPLP0 (ribosomal protein lateral stalk subunit P0)
- CD81 (CD81 molecule)
- ITGB1 (integrin subunit beta 1)
- RPL21 (ribosomal protein L21)
- PTGFRN (prostaglandin F2 receptor inhibitor)
- ERVW-1 (endogenous retrovirus group W member 1, envelope)
- RPL7 (ribosomal protein L7)
- RPL28 (ribosomal protein L28)
- RPL12 (ribosomal protein L12)
- RPL10 (ribosomal protein L10)
- ERVFRD-1 (endogenous retrovirus group FRD member 1, envelope)
- IZUMO1 (izumo sperm-oocyte fusion 1)
- EHD1 (EH domain containing 1)
- PLEKHO1 (pleckstrin homology domain containing O1)
- TREM2 (triggering receptor expressed on myeloid cells 2)
- RPL35A (ribosomal protein L35a)
- MYMX (myomixer, myoblast fusion factor)
- MYOG (myogenin)
- ADGRB1 (adhesion G protein-coupled receptor B1)
- KCNH1 (potassium voltage-gated channel subfamily H member 1)
- RPL37A (ribosomal protein L37a)
- RPL31 (ribosomal protein L31)
- RPL6 (ribosomal protein L6)
- TMEM182 (transmembrane protein 182)
- RPL38 (ribosomal protein L38)
- TCTA (T cell leukemia translocation altered)
- RPL7A (ribosomal protein L7a)
- EHD2 (EH domain containing 2)
- NOS1 (nitric oxide synthase 1)
- MIR515-1 (microRNA 515-1)
- DCSTAMP (dendrocyte expressed seven transmembrane protein)
- SCGB3A1 (secretoglobin family 3A member 1)
- SH3PXD2A (SH3 and PX domains 2A)
- MAPK14 (mitogen-activated protein kinase 14)
- MYOD1 (myogenic differentiation 1)
- RPL34 (ribosomal protein L34)
- CFLAR (CASP8 and FADD like apoptosis regulator)
- RPL5 (ribosomal protein L5)
- RPL36 (ribosomal protein L36)
- UBA52 (ubiquitin A-52 residue ribosomal protein fusion product 1)
- RPL11 (ribosomal protein L11)
- ADGRB3 (adhesion G protein-coupled receptor B3)
- RPL30 (ribosomal protein L30)
- RPL4 (ribosomal protein L4)
- ADAMTS5 (ADAM metallopeptidase with thrombospondin type 1 motif 5)
- RPL37 (ribosomal protein L37)
- MYMK (myomaker, myoblast fusion factor)
- RPL3L (ribosomal protein L3 like)
- RPLP1 (ribosomal protein lateral stalk subunit P1)
- RPL13A (ribosomal protein L13a)
- CAPN2 (calpain 2)
- NPHS1 (NPHS1 adhesion molecule, nephrin)
- RPL8 (ribosomal protein L8)
- ERVH48-1 (endogenous retrovirus group 48 member 1, envelope)
- RPL29 (ribosomal protein L29)
- RPL39 (ribosomal protein L39)
- CD53 (CD53 molecule)
- RPL14 (ribosomal protein L14)
- RPL15 (ribosomal protein L15)
- RPL10A (ribosomal protein L10a)

Gene set: GOBP_CELL_CELL_FUSION
cell-cell fusion
Exact source: GO:0140253
